Set: regulation of synaptic transmission, glutamatergic (GO:0051966)
Species: Caenorhabditis elegans
Database: WormEnrichr library GO Biological Process AutoRIF Predicted zscore
Set type: genes predicted for the term from their co-expression with genes already linked to it

Genes (200):
abts-3, acy-2, aex-6, aexr-3, amt-3, apt-9, arcp-1, arrd-17, arrd-6, C03H5.6, C26D10.6, C34B4.3, cab-1, cah-2, cah-6, cal-4, cdka-1, cest-19, cha-1, cho-1, ckr-1, ckr-2, clh-2, clip-1, cmk-1,
cpna-5, daf-37, dgk-5, DH11.5, dmsr-1, dmsr-5, dmsr-8, dop-1, dop-2, dop-3, dop-5, drn-1, egl-21, egl-47, exp-2, F10E7.9, F19C6.3, F20A1.4, F20D6.8, F21D12.3, F25E5.16, F28E10.1, F32B5.7, F46C5.4, F54C9.7,
F54G2.1, F58H1.7, flp-1, flp-15, flp-18, flp-5, flp-7, flp-9, frm-8, frpr-18, frpr-9, gar-2, gbb-2, glb-17, glb-23, glb-24, glb-25, glb-3, glc-3, glr-5, gpa-14, gpa-7, gpcp-1, H01G02.3, H10D18.5,
H10E21.5, ida-1, ilcr-1, irk-1, jip-1, jnk-1, K02F2.5, K09E4.4, kcnl-1, kcnl-2, kcnl-4, kin-1, kvs-1, kvs-3, lgc-38, lgc-39, lgc-41, lgc-46, lgc-56, lgc-57, lgc-58, lite-1, madd-4, marc-5, mfsd-6,
mgl-3, mpz-1, nanp-1, nca-2, ncx-4, nep-11, nep-21, nep-26, nlp-1, nlp-13, nlp-14, nlp-18, nlp-55, nlp-8, npr-16, npr-18, npr-2, npr-25, npr-27, npr-29, npr-3, npr-43, npr-7, nrsn-1, nrx-1,
nssp-60, nssp-70, nssp-80, pde-1, pde-3, pde-4, pdf-1, pdfr-1, pghm-1, pitp-1, pll-1, prhg-1, ptl-1, qui-1, R13H4.5, rab-3, rab-37, rbf-1, rga-6, rgs-6, rimb-1, sbt-1, seb-3, ser-2, ser-7,
shk-1, shl-1, shw-1, sipa-1, snn-1, snt-1, snt-3, snt-4, sol-1, srsy-2, srx-45, ssr-2, sto-2, sto-6, sue-1, sul-2, syd-1, T07F12.4, T12A7.2, T28D6.5, tag-180, tbc-16, tbc-8, trk-1, trp-2,
twk-17, twk-43, tyra-3, ubc-17, unc-1, unc-10, unc-103, unc-104, unc-13, unc-17, unc-18, unc-2, unc-25, unc-41, unc-58, unc-7, unc-77, unc-79, unc-80, unc-9, VM106R.1, W05H12.1, ZC581.9, zig-5, ZK265.7
